Gene set: PMC10540075__F8
Species: Homo sapiens
Database: Harmonizome dataset PFOCR Pathway Figure Associations 2024
Description: Premature senescence and cardiovascular disease following cancer treatments: mechanistic insights (Pathway Figure Optical Character Recognition, )
Study: PMC10540075
Link: https://pfocr.wikipathways.org/figures/PMC10540075__F8.html
Set type: pathway
Association: protein-pathway associations extracted from figures in published literature
Measurement: association by literature curation

Genes (17):
ACMSD, CD38, KMO, KYNU, NADK, NAMPT, NAPRT, NMNAT1, NMNAT2, NMNAT3, NRK, QPRT, SLC12A8, SLC22A3, SLC36A4, SLC5A8, SLC7A5
